Disease: Infantile Diarrhea
Species: Rattus norvegicus
Database: Rat Genome Database disease ontology annotations
Description: DIARRHEA occurring in infants from newborn to 24-months old.
Identifier: DOID:9007847
Synonyms: infantile diarrheas
Parent terms: is a diarrhea
Child terms with annotated genes: congenital diarrhea 5 with tufting enteropathy (2); congenital diarrhea 7 with exudative enteropathy (1); trichohepatoenteric syndrome (3); Diarrhea 9 (46); Diarrhea 11 (1); Diarrhea 13 (1)
Evidence codes: ISO sequence orthology

Genes annotated directly (1):
- Fut2 (fucosyltransferase 2): ISO PMID:30376117

Further genes annotated to more specific terms (52):
- Atp7a (ATPase copper transporting alpha)
- Percc1 (proline and glutamate rich with coiled coil 1)
- Sbds (Sbds, ribosome maturation factor)
- Agk (acylglycerol kinase)
- Mboat7 (membrane bound acylglycerophosphatidylinositol O-acyltransferase MBOAT7)
- Gata2 (GATA binding protein 2)
- Acsl5 (acyl-CoA synthetase long-chain family member 5)
- Arid2 (AT-rich interaction domain 2)
- Pole (DNA polymerase epsilon, catalytic subunit)
- Cog4 (component of oligomeric golgi complex 4)
- Cd3g (CD3 gamma subunit of T-cell receptor complex)
- Il2ra (interleukin 2 receptor subunit alpha)
- Znfx1 (zinc finger, NFX1-type containing 1)
- Abcb4 (ATP binding cassette subfamily B member 4)
- Masp2 (MBL associated serine protease 2)
- Slc5a1 (solute carrier family 5 member 1)
- Dmd (dystrophin)
- Samd9 (sterile alpha motif domain containing 9)
- Gatad2b (GATA zinc finger domain containing 2B)
- Epcam (epithelial cell adhesion molecule)
- Lct (lactase)
- Mefv (MEFV innate immunity regulator, pyrin)
- Wnt2b (Wnt family member 2B)
- Lrba (LPS responsive beige-like anchor protein)
- Ctla4 (cytotoxic T-lymphocyte-associated protein 4)
- Abcg5 (ATP binding cassette subfamily G member 5)
- Slc37a4 (solute carrier family 37 member 4)
- Myh7 (myosin heavy chain 7)
- Tert (telomerase reverse transcriptase)
- Mtor (mechanistic target of rapamycin kinase)
- Aire (autoimmune regulator)
- Slc26a3 (solute carrier family 26 member 3)
- Ttc7a (tetratricopeptide repeat domain 7A)
- Skic3 (SKI3 subunit of superkiller complex)
- Arx (aristaless related homeobox)
- Ano1 (anoctamin 1)
- Ep300 (EP300 lysine acetyltransferase)
- Tpm1 (tropomyosin 1)
- Bptf (bromodomain PHD finger transcription factor)
- Ctcf (CCCTC-binding factor)
- Msh2 (mutS homolog 2)
- Tmem208 (transmembrane protein 208)
- Tnfrsf13b (TNF receptor superfamily member 13B)
- Dgat1 (diacylglycerol O-acyltransferase 1)
- Ap1s1 (adaptor related protein complex 1 subunit sigma 1)
- Slc7a7 (solute carrier family 7 member 7)
- Rnu6atac (RNA, U6atac small nuclear)
- Ldlr (low density lipoprotein receptor)
- Skic2 (SKI2 subunit of superkiller complex)
- Acads (acyl-CoA dehydrogenase short chain)
- Men1 (menin 1)
- Srcap (Snf2-related CREBBP activator protein)
